# NKX3-2 (NK3 homeobox 2)

Organism: Homo sapiens
Source: ChEA3 tissue library, urinary
Content: genes co-expressed with the factor in samples of this tissue

Co-expressed genes (300):
LBX1, DLX4, FZD9, EN2, GBX1, LHX2, NPAS1, GEMIN4, POLD1, NKX2-5, RAC3, CDT1, FBXL19, MAZ, CDX2, RNF40, GATA4, MCM2, CERS1, SP9, HMX1, ISL2, WNT10B, DNAAF5, NOC2L,
GRK6, DIRAS1, NKX2-8, PLK1, DHX37, SETD1A, CHAF1A, PPP4C, CDC25A, ZNF689, ZNF768, UBE2O, KHSRP, FARSA, HOXD13, TCOF1, VGLL2, TTLL12, DAXX, DCLRE1B, PRDM13, PUSL1, SLAIN1, MYBL2, EEF2,
UHRF1, NEUROG2, BRSK2, PARP1, RCC1, SENP3, PITX3, POU4F1, DLX1, CDC45, RAD54L, ENTREP3, DDX54, SSRP1, JPH3, ARHGDIG, DHX30, SLC35F1, ADAM11, DEAF1, NUP188, KATNB1, NCAPH, HIRIP3, FEN1,
RFC2, EPHA8, PRMT5, USP39, TARS2, ESPL1, UBE2S, LINC02693, SMOC1, GTF3C5, DPYSL5, KRT18P17, DHFR, CDKN2C, NKRF, DPF1, CCT3, EDC3, CSK, C19orf73, MRPL37, ZNF282, ENTR1, FOXB1, LRFN1,
WDR5, PRCC, MYBBP1A, RANGAP1, RPA2, PDXP, NCAPD2, TELO2, SYT3, NCAPD3, IGF2BP1, C9orf40, AHRR, RFC5, TAF5L, CRYGD, RPS2, RUVBL2, ANKRD63, ADAT3, BYSL, FOXG1, NT5C3B, RNASEH2A, ORC1,
FBL, TIMELESS, MCM6, EPOP, CCT7, TIGD3, ZWINT, POLE3, CTPS1, NAA10, TAF5, DLX2, EXO1, TRAP1, PRRT4, NCDN, REEP2, MTHFD1, RP11-251G23.2, PPP5C, THOP1, MCM7, EFTUD2, UTF1, SNAP47,
INCENP, CDCA5, MAPK8IP2, PRPF19, RRM1, PELP1, UBL4B, PRC1, FOXO3B, BCOR, KCNB2, POLA2, XRCC3, DNMT1, BIRC5, AARS2, DNAAF3, CILP2, CFAP119, TRIP13, MPP2, BORA, ADISSP, HPRT1, FEV,
GTPBP3, SPINK2, LHX8, NOC4L, FKBPL, COPS3, HROB, MCM10, PFAS, TEDC2, MLST8, BARHL2, LMNB2, MDC1, C1QBP, TBC1D10B, ATAD3A, YDJC, CBX2, FSD1, MCM3, DTL, DUS3L, CCNF, PPAN,
SLC10A4, ARID3C, ZNF473, XRCC6, ZMYND19, GBX2, POP7, REXO4, FRAT2, GATA6, DCTPP1, TUBG1, CDC7, MCM4, NUP205, HOXC13, CKB, TOMM40, ARMC6, PKMYT1, KMT5A, MEN1, SNRPB, LMNB1, CAD,
PRMT2IP, RIMS4, TBL3, YARS1, ASF1B, GINS2, RADIL, SYNGR4, GLO1, CDK16, EIF3B, RPS2P55, PHGDH, SMIM45, CD2BP2, INTS14, PA2G4, HASPIN, ALX4, PSMD3, POLR3H, CDC6, SNCB, MRPS34, TRIM9,
CTB-50L17.10, CENPU, WRAP73, SIX1, PANK4, GTSE1, GTF3C1, RAVER1, SMG8, MNX1, SCML2, SF3A1, HDHD5, MRPL12, HAND1, IPO4, TP73, ALYREF, NPTX1, PRR7, KRI1, B4GALT2, SF3A3, FAF1, MCMBP,
RPS4X, PCGF6, POLD2, NOP14, TACC3, TMEM198, ABT1, ASB12, PKN3, DARS2, NOP2, RACK1, KLHDC3, MED24, IRAK1, EEF1G, NALF2, WNT3A, ELK1, VAX2, PIP5K1A, FOXM1, SAE1, UBL4A, MCM5
